TRPM8 (Homo sapiens): relations recorded in curated interaction databases

TRPM8 interacts with AKAP5 (BioGRID) [PMID 18701070]; CHAMP1 (BioGRID) [PMID 22939629]; CKAP2 (BioGRID) [PMID 33961781]; H2BC5 (IntAct/BioGRID) [PMID 30021884]; KCNJ11 (IntAct/BioGRID) [PMID 28514442, 33961781]; PCNX3 (IntAct/BioGRID) [PMID 28514442, 33961781]; RTF1 (BioGRID) [PMID 22939629]; SF3A3 (BioGRID) [PMID 22939629]; STX5 (IntAct/BioGRID) [PMID 28514442, 33961781]; TMBIM6 (IntAct/BioGRID) [PMID 28514442]; TRIM4 (BioGRID) [PMID 33037615]; TRPM4 (IntAct/BioGRID) [PMID 28514442, 33961781]; TXLNA (BioGRID) [PMID 22939629]; UBA1 (BioGRID) [PMID 33037615]; USP10 (BioGRID) [PMID 22939629]; ZC3H18 (BioGRID) [PMID 22939629].